Organism: Homo sapiens
Source: Probes & Drugs

Targets (7):
- ECE1 (endothelin converting enzyme 1): biochemical pActivity 4.11
- MME (membrane metalloendopeptidase): biochemical pActivity 5.78
- MMP1 (matrix metallopeptidase 1): biochemical pActivity 7.27
- MMP12 (matrix metallopeptidase 12): biochemical pActivity 7.85
- MMP13 (matrix metallopeptidase 13): biochemical pActivity 7.0
- MMP7 (matrix metallopeptidase 7): biochemical pActivity 6.54
- UTP25 (UTP25 small subunit processome component): biochemical pActivity 6.64

Compound: PD181351
